Set: CTCF_K562_hg19_5 (part 3 of 3)
Species: Homo sapiens
Database: Harmonizome dataset ENCODE Transcription Factor Binding Site Profiles
Set type: transcription factor binding site profile
Association: gene-transcription factor binding site profile associations by binding of transcription factor near transcription start site of gene in cell line
Measurement: transcription factor DNA-binding by ChIP-seq

Genes, continued:
PRSS50, PRSS56, PRSS8, PRTFDC1, PRUNE1, PRXL2C, PSAP, PSCA, PSD4, PSEN2, PSENEN, PSG1, PSG10P, PSG11, PSG2, PSG3, PSG4, PSG5, PSG6, PSG7, PSG8, PSG9, PSMA1, PSMA4, PSMA7,
PSMB2, PSMB4, PSMB5, PSMB7, PSMB8, PSMC3IP, PSMC4, PSMC5, PSMC6, PSMD1, PSMD11, PSMD13, PSMD2, PSMD3, PSMD4, PSMD5, PSMD6, PSMD8, PSMD9, PSME1, PSME3, PSMF1, PSMG2, PSMG3, PSMG4,
PSORS1C2, PSRC1, PSTK, PSTPIP2, PTBP3, PTCD2, PTDSS2, PTEN, PTGDS, PTGER1, PTGFRN, PTGIR, PTGR1, PTGR2, PTH1R, PTH2, PTH2R, PTHLH, PTK2, PTK6, PTMA, PTMS, PTP4A2, PTPA, PTPN1,
PTPN11, PTPN18, PTPN4, PTPN6, PTPN7, PTPN9, PTPRA, PTPRCAP, PTPRE, PTPRF, PTPRJ, PTPRM, PTPRS, PTPRT, PTPRU, PTRHD1, PTS, PTTG1IP, PUDP, PUM1, PUM2, PURA, PUS7, PUS7L, PUSL1,
PVRIG, PWP2, PWWP2B, PXDNL, PXMP4, PXN, PXT1, PXYLP1, PYCARD, PYCR3, PYGB, PYGO2, PYM1, PYROXD1, QDPR, QPCTL, QRFP, QRICH1, QSER1, QSOX1, QTMAN, QTRT1, R3HCC1, R3HCC1L, R3HDM1,
RAB11A, RAB11FIP1, RAB11FIP2, RAB11FIP3, RAB11FIP5, RAB12, RAB13, RAB14, RAB1A, RAB1B, RAB21, RAB23, RAB24, RAB26, RAB27A, RAB2B, RAB31, RAB32, RAB33B, RAB34, RAB3A, RAB3GAP2, RAB3IL1, RAB3IP, RAB40C,
RAB43, RAB4A, RAB4B, RAB4B-EGLN2, RAB5IF, RAB6A, RAB8A, RAB8B, RABAC1, RABEP2, RABEPK, RABGEF1, RABGGTA, RABIF, RAC3, RACK1, RAD1, RAD17, RAD21L1, RAD50, RAD51D, RAD51L3-RFFL, RAD52, RAD54B, RAD54L,
RADIL, RAET1K, RAF1, RAI1, RAI14, RALB, RALBP1, RALGAPA1, RALGAPB, RALGDS, RALGPS2, RAMP1, RAN, RANBP1, RANBP10, RANBP9, RANGAP1, RAP1GAP, RAP2C, RAPGEF3, RAPGEF6, RARS1, RASAL1, RASAL2, RASD1,
RASGEF1A, RASGEF1B, RASGEF1C, RASGRP1, RASGRP2, RASIP1, RASL11A, RASL11B, RASSF5, RASSF6, RASSF7, RAVER1, RAVER2, RAX, RB1CC1, RBBP5, RBBP6, RBCK1, RBFA, RBIS, RBL1, RBM10, RBM12, RBM15, RBM15B,
RBM17, RBM18, RBM19, RBM22, RBM23, RBM3, RBM34, RBM38, RBM39, RBM4, RBM45, RBM46, RBM48, RBM4B, RBM7, RBM8A, RBMXL1, RBPJL, RBPMS, RCAN2, RCC2, RCCD1, RCHY1, RCOR1, RCOR2,
RCOR3, RCVRN, RD3, RDH10, RDH13, RDH5, RDX, RECQL4, REDIC1, REEP4, REEP5, REL, RELCH, RELL2, RELN, RELT, REP15, REPS1, RERE, RERG, RESF1, REST, RET, RETREG2, RETREG3,
REV1, REX1BD, REXO1, REXO2, RFC2, RFC4, RFESD, RFFL, RFK, RFPL2, RFX5, RFX7, RFXAP, RGCC, RGL2, RGMA, RGMB, RGPD5, RGPD8, RGS10, RGS16, RGS20, RGS3, RGS9, RGS9BP,
RHBDF1, RHBDL1, RHBDL3, RHCG, RHEBL1, RHNO1, RHOC, RHOF, RHOG, RHOQ, RHOT1, RHOT2, RHOV, RHPN2, RIC8B, RICTOR, RIDA, RIF1, RIGI, RILP, RILPL1, RIMS3, RIN1, RINL, RINT1,
RIOK1, RIPK4, RIPOR3, RIT1, RLF, RMC1, RMDN1, RMRP, RNASE1, RNASE7, RNASE8, RNASEH2A, RNASEH2C, RNASET2, RND2, RND3, RNF10, RNF11, RNF114, RNF123, RNF126, RNF139, RNF141, RNF144A, RNF146,
RNF150, RNF152, RNF168, RNF170, RNF187, RNF19B, RNF207, RNF214, RNF215, RNF216, RNF216P1, RNF217-AS1, RNF224, RNF24, RNF32, RNF32-DT, RNF34, RNF39, RNF41, RNF43, RNF7, RNH1, RNLS, RNPEP, RNPEPL1,
RNU11, RNU12, RNU4ATAC, RNU5D-1, RNU5E-1, RO60, ROBO2, ROBO3, ROBO4, ROCK2, ROGDI, ROM1, ROMO1, ROR1, ROR2, RORC, RP9, RP9P, RPAP2, RPAP3, RPGR, RPGRIP1L, RPIA, RPL10, RPL10A,
RPL10L, RPL11, RPL13, RPL13AP3, RPL15, RPL18, RPL18A, RPL22L1, RPL23A, RPL23AP53, RPL23AP82, RPL24, RPL26, RPL26L1, RPL27, RPL27A, RPL29, RPL32, RPL32P3, RPL35, RPL36, RPL36A, RPL36A-HNRNPH2, RPL36AL, RPL37,
RPL38, RPL39, RPL39L, RPL3L, RPL41, RPL5, RPL7, RPL7A, RPL7L1, RPL9, RPLP0, RPLP2, RPN2, RPP14, RPP25, RPP25L, RPP30, RPP40, RPRM, RPRML, RPS14, RPS15, RPS19, RPS2, RPS20,
RPS21, RPS24, RPS26, RPS27L, RPS28, RPS29, RPS3, RPS3A, RPS4X, RPS5, RPS6KA1, RPS6KA5, RPS6KC1, RPSA, RPSA2, RRAD, RRAGA, RRAGB, RRBP1, RREB1, RRH, RRM2, RRP1, RRP1B, RRP8,
RRP9, RRS1, RSAD1, RSBN1, RSBN1L, RSF1, RSKR, RSL24D1, RSPH3, RSPH4A, RSPH6A, RSRP1, RTBDN, RTCB, RTKN, RTL10, RTL8A, RTL8C, RTL9, RTN2, RTN3, RTN4, RTN4R, RTN4RL1, RTN4RL2,
RTP3, RUBCN, RUFY2, RUFY4, RUNDC1, RUNX3, RUSC1-AS1, RUSC2, RUSF1, RUVBL2, RWDD3, RWDD4, RXFP3, RXRA, RYR1, RYR3, S100A1, S100A14, S100PBP, S1PR2, SAA3P, SAAL1, SACK1D, SACK1H, SACM1L,
SAE1, SAGE1, SAMD1, SAMD10, SAMD11, SAMD15, SAMD3, SAMD4A, SAMD4B, SAMD5, SAMD8, SAMHD1, SAMM50, SAP130, SAPCD2, SAR1B, SARAF, SARM1, SARS2, SART3, SAT1, SATB2, SATL1, SAXO4, SAXO5,
SBDS, SBDSP1, SBF1, SBK2, SC5D, SCAF11, SCAF4, SCAF8, SCAI, SCAMP1, SCAND1, SCAND3, SCAP, SCARA5, SCARB2, SCARF2, SCARNA11, SCARNA16, SCARNA2, SCARNA20, SCGB1C1, SCGB2A1, SCGB2A2, SCML2, SCN2A,
SCN3A, SCN3B, SCN5A, SCN8A, SCN9A, SCNM1, SCNN1A, SCNN1G, SCO1, SCO2, SCRIB, SCRN2, SDC1, SDC2, SDF2, SDF2L1, SDF4, SDHA, SDHAF1, SDHAF2, SDHAF3, SDHAP1, SDHAP3, SDHC, SDHD,
SDK1, SDK2, SEBOX, SEC13, SEC14L1, SEC14L5, SEC22A, SEC22C, SEC24B, SEC24B-AS1, SEC24C, SEC24D, SEC31B, SEC61A2, SEC62, SECISBP2, SECISBP2L, SECTM1, SEH1L, SELENOM, SELENON, SELENOS, SELENOT, SELENOV, SELL,
SEMA3F, SEMA3G, SEMA4B, SEMA4C, SEMA5A, SEMA5B, SEMA6A, SEMA6B, SENP1, SENP3, SENP3-EIF4A1, SEPHS1, SEPHS2, SEPT5-GP1BB, SEPTIN12, SEPTIN2, SEPTIN4, SEPTIN6, SEPTIN7, SEPTIN7P2, SEPTIN7P9, SEPTIN8, SEPTIN9, SERAC1, SERF2,
SERF2-C15ORF63, SERGEF, SERHL2, SERINC4, SERPINB1, SERPINB9, SERPIND1, SERPINE1, SERPINH1, SERPINI1, SERTAD1, SERTAD2, SERTAD3, SESN1, SETBP1, SETD1A, SETD2, SETD5, SETD6, SETD9, SETDB1, SETDB2, SEZ6L, SEZ6L2, SF3A2,
SF3A3, SF3B2, SF3B4, SFI1, SFMBT2, SFN, SFPQ, SFR1, SFRP4, SFT2D3, SFTPA1, SFTPA2, SFXN2, SFXN3, SFXN5, SGCE, SGCZ, SGF29, SGMS1, SGPL1, SGPP1, SGSH, SGSM2, SGSM3, SGTA,
SH2B1, SH2B3, SH2D1B, SH2D2A, SH2D3A, SH2D4B, SH2D5, SH2D6, SH3BGR, SH3BGRL3, SH3BP1, SH3BP2, SH3BP5L, SH3GL1, SH3GL3, SH3GLB1, SH3GLB2, SH3KBP1, SH3PXD2B, SH3RF3, SHB, SHBG, SHC4, SHCBP1, SHISA4,
SHISAL1, SHOC2, SHROOM1, SHTN1, SIAH2, SIDT2, SIGLECL1, SIK1, SIK2, SIK3, SIKE1, SINHCAF, SIPA1, SIPA1L3, SIRT1, SIRT3, SIRT4, SIRT5, SIVA1, SIX5, SKI, SKIC3, SKIC8, SKIL, SLAIN2,
SLC10A4, SLC11A2, SLC12A2, SLC12A3, SLC12A4, SLC12A5, SLC12A9, SLC13A5, SLC14A1, SLC14A2, SLC15A4, SLC16A1, SLC16A14, SLC16A5, SLC16A6, SLC16A9, SLC17A3, SLC17A5, SLC18A1, SLC18B1, SLC19A1, SLC19A2, SLC1A4, SLC1A5, SLC1A6,
SLC20A1, SLC22A11, SLC22A13, SLC22A17, SLC22A23, SLC22A4, SLC22A5, SLC22A7, SLC22A8, SLC23A1, SLC23A3, SLC24A1, SLC25A1, SLC25A10, SLC25A15, SLC25A17, SLC25A18, SLC25A19, SLC25A22, SLC25A23, SLC25A24, SLC25A25, SLC25A32, SLC25A37, SLC25A38,
SLC25A39, SLC25A4, SLC25A40, SLC25A42, SLC25A44, SLC25A45, SLC25A48, SLC25A5, SLC25A5-AS1, SLC25A51, SLC26A11, SLC26A2, SLC26A5, SLC26A6, SLC27A2, SLC27A4, SLC27A6, SLC28A2, SLC29A1, SLC29A3, SLC2A10, SLC2A11, SLC2A13, SLC2A4, SLC2A4RG,
SLC2A8, SLC30A1, SLC30A10, SLC30A3, SLC30A4, SLC30A5, SLC30A9, SLC31A2, SLC32A1, SLC33A1, SLC33A2, SLC34A1, SLC35A1, SLC35A4, SLC35B1, SLC35B2, SLC35B4, SLC35C1, SLC35E2B, SLC35E4, SLC35F1, SLC35F2, SLC35F3, SLC36A1, SLC36A4,
SLC37A1, SLC37A3, SLC37A4, SLC38A1, SLC38A10, SLC38A2, SLC38A5, SLC39A1, SLC39A13, SLC39A14, SLC39A6, SLC39A8, SLC43A2, SLC43A3, SLC44A2, SLC46A3, SLC48A1, SLC4A1, SLC4A1AP, SLC4A2, SLC4A3, SLC4A8, SLC4A9, SLC50A1, SLC52A1,
SLC52A3, SLC5A10, SLC5A3, SLC5A5, SLC60A2, SLC61A1, SLC66A1, SLC66A3, SLC67A1, SLC67A1-AS, SLC6A17, SLC6A6, SLC6A8, SLC6A9, SLC75A1, SLC7A11, SLC7A2, SLC7A6, SLC7A6OS, SLC7A7, SLC7A9, SLC9A1, SLC9A4, SLC9A5, SLC9A7,
SLC9A8, SLC9C1, SLC9D1, SLCO3A1, SLCO4C1, SLFN12, SLFNL1, SLIRP, SLIRP-OT1, SLIT3, SLITRK5, SLTM, SLX4, SMAD2, SMAD3, SMAD4, SMAD7, SMAGP, SMAP1, SMARCAD1, SMARCC1, SMARCC2, SMARCD1, SMCHD1, SMCO1,
SMCO4, SMCP, SMG5, SMG7, SMG7-AS1, SMIM11, SMIM12, SMIM13, SMIM14, SMIM29, SMIM3, SMIM45, SMIM5, SMIM7, SMIM8, SMNDC1, SMOC1, SMPD2, SMPD4, SMPDL3A, SMPDL3B, SMS, SMTN, SMURF2, SMYD3,
SMYD5, SNAI1, SNAI2, SNAI3, SNAP29, SNAP91, SNAPC4, SNAPC5, SNAPIN, SNAR-E, SNAR-F, SNAR-G1, SNAR-G2, SNAR-H, SNAR-I, SNHG11, SNHG12, SNHG20, SNHG4, SNHG7, SNHG9, SNORA10, SNORA13, SNORA14A, SNORA16A,
SNORA17A, SNORA17B, SNORA24, SNORA3A, SNORA44, SNORA52, SNORA56, SNORA6, SNORA60, SNORA61, SNORA64, SNORA70, SNORA71D, SNORA71E, SNORA78, SNORA7A, SNORA80B, SNORA84, SNORD111B, SNORD115-15, SNORD115-20, SNORD115-21, SNORD115-22, SNORD115-24, SNORD115-25,
SNORD115-47, SNORD115-48, SNORD115-7, SNORD115-8, SNORD116-3, SNORD116-9, SNORD124, SNORD126, SNORD12B, SNORD12C, SNORD139, SNORD15A, SNORD15B, SNORD1C, SNORD24, SNORD32A, SNORD33, SNORD34, SNORD35A, SNORD36A, SNORD36C, SNORD42A, SNORD42B, SNORD4A, SNORD4B,
SNORD54, SNORD60, SNORD68, SNORD74, SNORD75, SNORD76, SNORD83A, SNORD83B, SNORD95, SNRK, SNRNP25, SNRNP27, SNRNP35, SNRPC, SNRPD1, SNRPD2, SNRPE, SNRPF, SNTA1, SNUPN, SNW1, SNX1, SNX10, SNX11, SNX13,
SNX14, SNX15, SNX16, SNX17, SNX18, SNX19, SNX2, SNX21, SNX29P1, SNX3, SNX30, SNX33, SNX5, SNX9, SOAT1, SOCS1, SOCS2, SOCS3, SOCS5, SOD1, SOD2, SOD3, SOFU1, SOHLH2, SORCS2,
SORCS3, SORD, SORL1, SORT1, SOS1, SOST, SOX10, SOX12, SOX17, SOX18, SOX2, SOX21, SOX9, SP1, SP2, SP4, SP9, SPACDR, SPAG1, SPAG17, SPAG4, SPAG8, SPAG9, SPART-AS1, SPAST,
SPATA2, SPATA20, SPATA24, SPATA2L, SPATA31E1, SPATC1L, SPATS2, SPC24, SPC25, SPDEF, SPDL1, SPECC1, SPECC1L, SPEF1, SPEF2, SPEG, SPEN, SPEN-AS1, SPG11, SPG7, SPHK1, SPHK2, SPI1, SPIDR, SPIN1,
SPINK2, SPMIP4, SPMIP8, SPN, SPNS1, SPO11, SPOCD1, SPOCK1, SPOP, SPOPL, SPP1, SPPL3, SPR, SPRED1, SPRED2, SPRR1B, SPRR2A, SPRTN, SPRY1, SPRY2, SPRY4, SPRYD3, SPRYD4, SPRYD7, SPSB2,
SPSB3, SPSB4, SPTAN1, SPTB, SQLE, SQOR, SRA1, SRBD1, SRC, SRCIN1, SRD5A1, SRD5A3, SRF, SRGAP1, SRGAP3, SRM, SRP14, SRP19, SRP54, SRP9, SRPK1, SRPK2, SRPK3, SRPRB, SRPX,
SRRM1, SRRM3, SRRM4, SRRT, SRSF1, SRSF10, SRSF2, SRSF3, SRSF4, SRSF8, SRSF9, SRXN1, SS18L1, SSBP1, SSBP2, SSBP3, SSBP4, SSH1, SSH2, SSMEM1, SSNA1, SSR3, SSR4, SSTR5, SSU72,
SSX2IP, SSX5, ST13, ST20, ST20-AS1, ST20-MTHFS, ST3GAL1, ST3GAL2, ST3GAL5, ST6GAL1, ST6GALNAC4, ST8SIA1, ST8SIA5, ST8SIA6, STAC3, STAG1, STAG2, STAG3L4, STAM2, STAMBP, STAR, STARD10, STARD13, STARD3, STARD3NL,
STARD7, STARD8, STAT1, STAT6, STAU2, STC2, STEAP1, STEAP1B, STEAP2, STEAP3, STIL, STIM1, STIM2, STING1, STIP1, STK10, STK11, STK17A, STK17B, STK25, STK26, STK32B, STK35, STK38, STK38L,
STK4, STK40, STKLD1, STMN1, STMP1, STN1, STOM, STOML1, STON1, STON1-GTF2A1L, STPG1, STPG2, STRA13, STRA6, STRA8, STRADB, STRIP1, STRIP2, STT3B, STUB1, STUM, STX10, STX11, STX16, STX16-NPEPL1,
STX17, STX18, STX2, STX3, STX6, STX8, STXBP1, STXBP2, STXBP3, STXBP4, STYK1, STYX, STYXL1, SUB1, SUCO, SUDS3, SUFU, SUGCT, SUGP1, SUGP2, SUGT1, SULF2, SULT1A2, SULT6B1, SUMF2,
SUMO2, SUN1, SUN5, SUOX, SUPT3H, SUPT6H, SUPT7L, SURF1, SURF2, SURF4, SUSD1, SUSD2, SUSD6, SV2B, SVBP, SVIL, SVIP, SWAP70, SYCE3, SYCP2L, SYDE2, SYK, SYMPK, SYN1, SYN3,
SYNGAP1, SYNGR2, SYNGR4, SYNJ2, SYNM, SYNPO2, SYNRG, SYPL1, SYPL2, SYS1, SYS1-DBNDD2, SYT12, SYT17, SYT7, SYT8, SYTL2, SZRD1, TAB1, TAB2, TACR1, TADA1, TADA2A, TADA2B, TAF10, TAF11,
TAF12, TAF13, TAF15, TAF1B, TAF1C, TAF1D, TAF3, TAF5, TAF6L, TAF7, TAF9, TAFA2, TAFA3, TAGLN, TAGLN2, TALDO1, TAMM41, TANGO2, TANGO6, TARBP1, TARBP2, TARS2, TARS3, TAS1R1, TAS2R38,
TAS2R60, TASOR2, TATDN1, TBC1D10A, TBC1D10B, TBC1D10C, TBC1D14, TBC1D16, TBC1D2, TBC1D21, TBC1D22B, TBC1D23, TBC1D24, TBC1D25, TBC1D2B, TBC1D4, TBC1D5, TBC1D7, TBC1D8, TBC1D9B, TBCA, TBCB, TBCC, TBCE, TBK1,
TBL1X, TBL2, TBPL1, TBPL2, TBX1, TBX10, TBX18, TBX21, TBX3, TBX6, TBXA2R, TCAF1, TCAIM, TCAM1P, TCEA2, TCEAL1, TCEANC2, TCERG1, TCERG1L, TCF12, TCF25, TCF7L1, TCFL5, TCHP, TCIRG1,
TCN2, TCP11, TCTN1, TCTN3, TDG, TDP1, TDP2, TDRD12, TDRD3, TDRD5, TDRD7, TDRKH, TEAD2, TEAD3, TEC, TECR, TECTA, TEDC1, TEDDM1, TEF, TEFM, TEKT2, TEKT4, TEKT4P2, TEKTIP1,
TELO2, TEN1, TEN1-CDK3, TENT5A, TENT5C, TERC, TERF1, TERF2, TESC, TESK1, TESK2, TEX11, TEX13A, TEX19, TEX26, TEX261, TEX264, TEX35, TEX55, TF, TFAM, TFAP2A, TFAP2C, TFAP4, TFB1M,
TFB2M, TFE3, TFEB, TFG, TFR2, TGFA, TGFB1, TGFB1I1, TGFB2, TGFB3, TGFBR1, TGIF2, TGIF2-RAB5IF, TGM2, TGOLN2, TH, THADA, THAP11, THAP12, THAP2, THAP3, THAP5, THAP6, THAP7, THAP7-AS1,
THAP8, THBD, THBS1, THBS3, THEM4, THEM5, THEM6, THOC1, THOC2, THOC3, THOC5, THOC6, THOP1, THRA, THRAP3, THRB, THUMPD1, THYN1, TICAM1, TICAM2, TIGD1, TIGD2, TIGD3, TIGD4, TIGD5,
TIGD6, TIGD7, TIMCC, TIMELESS, TIMM21, TIMM22, TIMM44, TIMM50, TIMM8B, TIMP2, TINF2, TIPARP, TIPARP-AS1, TIPE2, TIPRL, TIRAP, TJP1, TK1, TK2, TLCD1, TLCD3B, TLCD4-RWDD3, TLE1, TLE3, TLE5,
TLE6, TLL2, TLN2, TLR1, TLR10, TLR5, TLR6, TLR9, TM2D2, TM2D3, TM7SF2, TM7SF3, TMBIM1, TMBIM4, TMBIM6, TMC4, TMC7, TMCC2, TMCO1, TMCO4, TMCO6, TMED1, TMED10, TMED3, TMED5,
TMED8, TMEFF1, TMEM102, TMEM105, TMEM106B, TMEM106C, TMEM114, TMEM116, TMEM120A, TMEM120B, TMEM121, TMEM121B, TMEM123, TMEM127, TMEM128, TMEM131L, TMEM132E, TMEM132E-DT, TMEM134, TMEM135, TMEM141, TMEM143, TMEM144, TMEM145, TMEM150A,
TMEM158, TMEM160, TMEM161A, TMEM164, TMEM167B, TMEM170A, TMEM175, TMEM179B, TMEM18, TMEM184A, TMEM185A, TMEM185B, TMEM186, TMEM191A, TMEM192, TMEM198B, TMEM200B, TMEM201, TMEM205, TMEM208, TMEM209, TMEM213, TMEM214, TMEM216, TMEM217,
TMEM219, TMEM221, TMEM222, TMEM223, TMEM230, TMEM232, TMEM238, TMEM239, TMEM242, TMEM243, TMEM250, TMEM253, TMEM255B, TMEM258, TMEM260, TMEM263, TMEM266, TMEM267, TMEM272, TMEM31, TMEM33, TMEM35B, TMEM38A, TMEM39B, TMEM41A,
TMEM41B, TMEM43, TMEM44, TMEM50A, TMEM50B, TMEM51, TMEM51-AS1, TMEM52, TMEM59, TMEM60, TMEM62, TMEM63A, TMEM63B, TMEM64, TMEM65, TMEM69, TMEM70, TMEM74B, TMEM79, TMEM80, TMEM82, TMEM92, TMEM95, TMOD1, TMOD3,
TMOD4, TMPO, TMPRSS13, TMPRSS9, TMSB10, TMT1B, TMTC2, TMTC4, TMUB1, TMX4, TNFAIP3, TNFAIP8, TNFAIP8L2-SCNM1, TNFRSF10A, TNFRSF10A-DT, TNFRSF10B, TNFRSF10C, TNFRSF10D, TNFRSF11A, TNFRSF12A, TNFRSF13C, TNFRSF14, TNFRSF18, TNFRSF21, TNFRSF25,
TNFRSF8, TNFRSF9, TNFSF12, TNFSF12-TNFSF13, TNFSF13, TNFSF13B, TNIK, TNIP2, TNK2, TNNI2, TNNT2, TNNT3, TNPO3, TNR, TNS1, TNS2, TOLLIP, TOM1L1, TOMM20L, TOMM22, TOMM34, TOMM40L, TOMM5, TOMM6, TOMM7,
TONSL, TOP2A, TOP3B, TOPAZ1, TOPBP1, TOR1AIP1, TOR1AIP2, TOR2A, TOR4A, TOX, TOX4, TP53, TP53BP1, TP53BP2, TP53I11, TP53I13, TP53I3, TP53INP2, TP53RK, TPBG, TPD52, TPD52L1, TPD52L2, TPGS1, TPGS2,
TPH2, TPI1, TPI1P2, TPM4, TPMT, TPP1, TPPP3, TPR, TPRA1, TPRG1L, TPST1, TPT1, TPTE2P1, TPTE2P6, TPX2, TRA2B, TRABD, TRABD2A, TRADD, TRAF2, TRAF4, TRAF6, TRAK2, TRAM1, TRAM2,
TRAPPC1, TRAPPC10, TRAPPC11, TRAPPC12, TRAPPC14, TRAPPC2L, TRAPPC3, TRAPPC5, TRAPPC6A, TRAPPC8, TREH, TREML4, TREX1, TRIB1, TRIB2, TRIB3, TRIM13, TRIM14, TRIM16, TRIM24, TRIM25, TRIM3, TRIM37, TRIM38, TRIM4,
TRIM41, TRIM45, TRIM46, TRIM47, TRIM5, TRIM52, TRIM58, TRIM59, TRIM62, TRIM65, TRIM68, TRIM7, TRIM8, TRIO, TRIOBP, TRIP10, TRIR, TRMO, TRMT10A, TRMT10B, TRMT11, TRMT112, TRMT2A, TRMT44, TRNT1,
TRPC2, TRPC3, TRPC4, TRPC4AP, TRPC7, TRPM7, TRPT1, TRPV2, TRRAP, TSACC, TSC2, TSC22D2, TSC22D3, TSC22D4, TSEN2, TSEN34, TSEN54, TSFM, TSGA10, TSHR, TSKS, TSKU, TSLIG3C, TSNAXIP1, TSPAN1,
TSPAN12, TSPAN15, TSPAN16, TSPAN17, TSPAN33, TSPAN4, TSPAN6, TSPOAP1, TSPYL6, TSR1, TSSC4, TSSK6, TST, TSTD2, TTBK2, TTC13, TTC14, TTC19, TTC21A, TTC21B, TTC22, TTC27, TTC3, TTC31, TTC32,
TTC33, TTC39A, TTC4, TTC5, TTC7A, TTC7B, TTC9B, TTC9C, TTF2, TTLL1, TTLL11, TTLL12, TTLL3, TTLL4, TTPAL, TTYH1, TTYH2, TUBA1B, TUBA1C, TUBB2A, TUBB2B, TUBB4A, TUBB4B, TUBBP5, TUBE1,
TUBG1, TUBGCP2, TUBGCP3, TUBGCP4, TUBGCP5, TUBGCP6, TUFM, TUFT1, TUG1, TULP2, TUT1, TUT4, TWF1, TWF2, TWSG1, TXLNA, TXNDC11, TXNDC16, TXNDC9, TXNL4A, TXNRD1, TXNRD2, TYMS, TYMSOS, TYRO3,
TYSND1, TYW1, TYW1B, TYW2, TYW3, U2AF1, U2AF1L4, U2AF2, U2SURP, UAP1, UBA6, UBAC1, UBAC2, UBAC2-AS1, UBALD1, UBAP2L, UBB, UBC, UBE2A, UBE2B, UBE2D1, UBE2D4, UBE2E3, UBE2F, UBE2F-SCLY,
UBE2G1, UBE2G2, UBE2J2, UBE2K, UBE2L6, UBE2O, UBE2Q1, UBE2Q2P1, UBE2R2, UBE2T, UBE2W, UBE2Z, UBE3A, UBE3B, UBE3D, UBE4B, UBFD1, UBIAD1, UBL7, UBP1, UBQLN1, UBQLN3, UBQLN4, UBR2, UBR3,
UBR7, UBTD1, UBTD2, UBXN1, UBXN10, UBXN2A, UBXN2B, UBXN4, UBXN6, UCHL3, UCHL5, UCK2, UCKL1, UCN3, UFD1, UFSP1, UGCG, UGP2, UGT1A5, UGT2B15, UGT2B17, UGT3A1, UHRF2, UIMC1, ULBP3,
ULK3, UMODL1-AS1, UNC119, UNC13A, UNC13B, UNC13D, UNC45A, UNC50, UNC5B, UNC5CL, UNC79, UNK, UNKL, UPF1, UPK2, UPK3A, UQCC2, UQCC4, UQCC5, UQCR11, UQCRB, UQCRC1, UQCRH, UQCRQ, URB1,
URB1-DT, URGCP, URI1, UROC1, UROD, USB1, USF2, USF3, USH1G, USO1, USP12, USP13, USP14, USP15, USP16, USP2, USP20, USP21, USP22, USP25, USP27X, USP28, USP3, USP32, USP36,
USP38, USP39, USP4, USP42, USP43, USP47, USP48, USP53, USPL1, UST, UTP11, UTP23, UTP25, UTP3, UTP6, UVRAG, UVSSA, VAMP4, VANGL1, VAPA, VASP, VAT1, VAV1, VAV2, VBP1,
VCF1, VCF2, VCL, VCP, VDAC1, VDR, VEGFA, VEGFD, VEZF1, VEZT, VILL, VIM, VIPAS39, VIRMA, VIT, VKORC1, VMA22, VMO1, VN1R2, VNN1, VNN3P, VPS13A, VPS13C, VPS13D, VPS18,
VPS25, VPS26A, VPS26B, VPS33A, VPS35, VPS35L, VPS36, VPS37A, VPS37C, VPS37D, VPS41, VPS4A, VPS50, VPS72, VPS8, VRK2, VRK3, VSIG10L, VSIR, VSTM2B, VSTM2L, VSTM4, VSTM5, VTA1, VTI1A,
VTI1B, VTN, VTRNA1-1, VTRNA1-2, VTRNA2-1, VWDE, WAC, WAPL, WARS1, WARS2, WASF1, WASL, WBP2, WBP4, WDFY2, WDFY3, WDFY3-AS2, WDR18, WDR19, WDR20, WDR25, WDR26, WDR27, WDR3, WDR31,
WDR33, WDR38, WDR4, WDR41, WDR44, WDR45, WDR45B, WDR5, WDR54, WDR6, WDR62, WDR70, WDR73, WDR74, WDR81, WDR82, WDR83OS, WDR86, WDR87, WDR88, WDR89, WDR91, WFDC10A, WFDC2, WFDC3,
WFDC6, WFDC9, WHAMM, WHRN, WIF1, WIPF2, WIPF3, WIPI1, WNK1, WNT1, WNT10B, WNT11, WNT2B, WNT3, WNT7A, WNT7B, WNT8A, WNT9A, WRAP73, WRNIP1, WSB1, WSCD1, WSCD2, WT1, WT1-AS,
WTAP, WWC2, WWC2-AS2, WWOX, XCR1, XDH, XIAP, XKR8, XKR9, XPNPEP3, XPO5, XPO7, XPR1, XRCC5, XTBD1, XXYLT1, XYLB, YAF2, YARS1, YARS2, YBEY, YBX2, YBX3, YBX3P1, YDJC,
YES1, YIF1A, YJEFN3, YJU2, YKT6, YLPM1, YME1L1, YOD1, YPEL1, YPEL2, YPEL5, YRDC, YTHDC2, YTHDF1, YTHDF2, YWHAB, YWHAG, YY1, ZACN, ZAR1L, ZBBX, ZBED11, ZBED5, ZBTB11, ZBTB17,
ZBTB2, ZBTB21, ZBTB33, ZBTB34, ZBTB37, ZBTB39, ZBTB4, ZBTB40, ZBTB42, ZBTB45, ZBTB47, ZBTB48, ZBTB5, ZBTB7A, ZBTB7B, ZC3H10, ZC3H12A, ZC3H12C, ZC3H12D, ZC3H13, ZC3H6, ZC3H7A, ZC3H7B, ZC3H8, ZC3HAV1,
ZC4H2, ZCCHC12, ZCCHC18, ZCCHC3, ZCCHC4, ZCCHC8, ZCCHC9, ZCWPW1, ZDHHC1, ZDHHC12, ZDHHC13, ZDHHC14, ZDHHC18, ZDHHC22, ZDHHC5, ZDHHC6, ZDHHC7, ZDHHC8BP, ZEB1, ZEB1-AS1, ZEB2, ZEB2-AS1, ZER1, ZFAND2B, ZFAND4,
ZFAND6, ZFAS1, ZFC3H1, ZFP14, ZFP36L1, ZFP36L2, ZFP42, ZFP62, ZFP64, ZFP69B, ZFP91, ZFP91-CNTF, ZFTA, ZFTRAF1, ZFX, ZFYVE1, ZFYVE16, ZFYVE19, ZFYVE28, ZFYVE9, ZGPAT, ZGRF1, ZHX1, ZHX1-C8orf76, ZHX2,
ZKSCAN2, ZKSCAN3, ZKSCAN5, ZKSCAN8, ZMIZ1, ZMYM2, ZMYM3, ZMYM4, ZMYM5, ZMYND10, ZNF112, ZNF133, ZNF134, ZNF14, ZNF140, ZNF142, ZNF143, ZNF146, ZNF174, ZNF180, ZNF181, ZNF184, ZNF185, ZNF197, ZNF2,
ZNF20, ZNF202, ZNF204P, ZNF207, ZNF212, ZNF219, ZNF22, ZNF22-AS1, ZNF221, ZNF224, ZNF225, ZNF226, ZNF236, ZNF25, ZNF250, ZNF251, ZNF252P, ZNF252P-AS1, ZNF256, ZNF260, ZNF263, ZNF266, ZNF268, ZNF274, ZNF280A,
ZNF280B, ZNF280C, ZNF280D, ZNF282, ZNF292, ZNF3, ZNF30, ZNF304, ZNF319, ZNF32, ZNF322, ZNF324B, ZNF326, ZNF335, ZNF337, ZNF33A, ZNF34, ZNF341, ZNF346, ZNF354A, ZNF383, ZNF384, ZNF385A, ZNF385D, ZNF398,
ZNF417, ZNF425, ZNF428, ZNF436, ZNF436-AS1, ZNF438, ZNF440, ZNF442, ZNF446, ZNF449, ZNF460, ZNF468, ZNF469, ZNF473, ZNF473CR, ZNF48, ZNF480, ZNF485, ZNF487, ZNF491, ZNF496, ZNF497, ZNF502, ZNF503, ZNF503-AS1,
ZNF503-AS2, ZNF507, ZNF511, ZNF512, ZNF517, ZNF518A, ZNF518B, ZNF525, ZNF540, ZNF541, ZNF544, ZNF548, ZNF551, ZNF554, ZNF555, ZNF559, ZNF559-ZNF177, ZNF560, ZNF565, ZNF566, ZNF568, ZNF573, ZNF574, ZNF576, ZNF580,
ZNF582, ZNF584, ZNF585A, ZNF589, ZNF592, ZNF593, ZNF594, ZNF595, ZNF596, ZNF600, ZNF607, ZNF611, ZNF613, ZNF616, ZNF618, ZNF619, ZNF620, ZNF622, ZNF623, ZNF627, ZNF638, ZNF639, ZNF641, ZNF655, ZNF664,
ZNF664-RFLNA, ZNF670, ZNF670-ZNF695, ZNF674, ZNF681, ZNF684, ZNF687, ZNF69, ZNF691, ZNF692, ZNF695, ZNF696, ZNF697, ZNF7, ZNF70, ZNF700, ZNF701, ZNF702P, ZNF703, ZNF706, ZNF717, ZNF718, ZNF74, ZNF740, ZNF746,
ZNF747, ZNF75A, ZNF76, ZNF761, ZNF763, ZNF764, ZNF765, ZNF767P, ZNF768, ZNF771, ZNF772, ZNF775, ZNF777, ZNF778, ZNF783, ZNF785, ZNF786, ZNF787, ZNF788P, ZNF789, ZNF79, ZNF799, ZNF8, ZNF800, ZNF804B,
ZNF805, ZNF808, ZNF814, ZNF815P, ZNF821, ZNF823, ZNF829, ZNF83, ZNF833P, ZNF837, ZNF839, ZNF841, ZNF843, ZNF846, ZNF878, ZNF883, ZNF92, ZNFX1, ZNHIT1, ZNHIT2, ZNHIT6, ZNRD2, ZNRF1, ZNRF2, ZP3,
ZPBP, ZRANB2, ZRANB3, ZSCAN10, ZSCAN12, ZSCAN2, ZSCAN20, ZSCAN21, ZSCAN25, ZSCAN29, ZSCAN32, ZSCAN5B, ZSWIM7, ZSWIM8, ZW10, ZXDB, ZXDC, ZYG11A, ZYX, ZZZ3
